# gynecomastia

Organism: Saccharomyces cerevisiae S288C
Source: Alliance of Genome Resources disease annotations
Evidence codes: ISS sequence or structural similarity

A disorder of sexual development that is characterized by enlargement or swelling of male breast tissue resulting from elevated male estrogen levels or imbalanced estrogen and testosterone levels.

Associated genes (1):
- IFA38 (ketoreductase): implicated, ISS based on HSD17B3 (Hsa) PMID:25860149

Further genes annotated to more specific terms (3):
HOS1, FOX2, LAS1

Identifier: DOID:12698
Synonyms: Adolescent Gynecomastia; Male Breast Enlargement
Parent terms: is a disorder of sexual development; is a breast disease
Child terms with annotated genes: Wilson-Turner syndrome (2); 17-beta hydroxysteroid dehydrogenase 3 deficiency (2)
